Organism: Caenorhabditis elegans
Source: WormBase phenotype annotations

Genes whose perturbation gives this phenotype (4):
- lam-1 (Laminin subunit beta-1): (allele) WB:WBVar00241583
- pop-1 (Protein pop-1): (RNAi) WBPaper00035530
- vab-7 (Homeobox protein vab-7): (allele) WB:WBVar00144111
- mig-13 (Abnormal cell migration protein 13): (allele) WB:WBVar00089202

Further genes annotated to more specific terms (18):
rfc-4, ran-3, ify-1, npp-1, lig-1, zyg-11, cye-1, rnr-2, hmp-2, dli-1, hel-1, rfc-3, cdl-1, pygl-1, puf-3, mex-6, mbk-2, cyp-31A2

Phenotype: cell position defective early emb
Cell position is abnormal in the early embryo.
Identifier: WBPhenotype:0001118
Parent terms: is a early embryonic lethal; is a cell position defective
Child terms with annotated genes: EMS anterior extension fails early emb (17); EMS anterior extension extreme early emb (1)
